# compound 23 [PMID: 31398032]

Organism: Homo sapiens
Source: Probes & Drugs

Targets (12):
- BRPF3 (bromodomain and PHD finger containing 3): biochemical pActivity 5.0
- BRD2 (bromodomain containing 2): biochemical pActivity 4.7
- BRD7 (bromodomain containing 7): biochemical pActivity 4.2
- CECR2 (CECR2 histone acetyl-lysine reader): biochemical pActivity 5.6
- ATAD2B (ATPase family AAA domain containing 2B): inhibitor; biochemical pActivity 6.3
- BRD1 (bromodomain containing 1): biochemical pActivity 4.9
- TAF1 (TATA-box binding protein associated factor 1): biochemical pActivity 5.4
- BRDT (bromodomain testis associated): biochemical pActivity 4.7
- BRD3 (bromodomain containing 3): biochemical pActivity 4.5
- ATAD2 (ATPase family AAA domain containing 2): inhibitor; biochemical pActivity 6.5; cellular pActivity 5.95
- BPTF (bromodomain PHD finger transcription factor): biochemical pActivity 4.2
- BRD4 (bromodomain containing 4): biochemical pActivity 4.5
